Organism: Homo sapiens
Source: Enrichr library Orphanet Augmented 2021
Set type: genes associated with a disease
Resource: http://www.orphadata.org/

Genes (102):
- ACADM (acyl-CoA dehydrogenase medium chain)
- ACADSB (acyl-CoA dehydrogenase short/branched chain)
- ACAT1 (acetyl-CoA acetyltransferase 1)
- AFG3L2 (AFG3 like matrix AAA peptidase subunit 2)
- AGL (amylo-alpha-1,6-glucosidase and 4-alpha-glucanotransferase)
- ALDH6A1 (aldehyde dehydrogenase 6 family member A1)
- ANKRD46 (ankyrin repeat domain 46)
- ATPAF1 (ATP synthase mitochondrial F1 complex assembly factor 1)
- AUH (AU RNA binding methylglutaconyl-CoA hydratase)
- BCKDHA (branched chain keto acid dehydrogenase E1 subunit alpha)
- BCKDHB (branched chain keto acid dehydrogenase E1 subunit beta)
- BKGD (beta-keto-L-gulonate decarboxylase)
- BPHL (biphenyl hydrolase like)
- CBR4 (carbonyl reductase 4)
- CCDC25 (coiled-coil domain containing 25)
- CLPX (caseinolytic mitochondrial matrix peptidase chaperone subunit X)
- CLYBL (citramalyl-CoA lyase)
- COQ5 (coenzyme Q5, methyltransferase)
- COX11 (cytochrome c oxidase copper chaperone COX11)
- COX15 (cytochrome c oxidase assembly factor COX15)
- CPT2 (carnitine palmitoyltransferase 2)
- CTH (cystathionine gamma-lyase)
- DBT (dihydrolipoamide branched chain transacylase E2)
- DHTKD1 (dehydrogenase E1 and transketolase domain containing 1)
- DIS3L (DIS3 like exosome 3'-5' exoribonuclease)
- DLAT (dihydrolipoamide S-acetyltransferase)
- DLD (dihydrolipoamide dehydrogenase)
- DNAJC19 (DnaJ heat shock protein family (Hsp40) member C19)
- DTWD2 (DTW motif tRNA-uridine aminocarboxypropyltransferase 2)
- ELP2 (elongator acetyltransferase complex subunit 2)
- ETFDH (electron transfer flavoprotein dehydrogenase)
- GCFC2 (GC-rich sequence DNA-binding factor 2)
- GFM1 (G elongation factor mitochondrial 1)
- GFM2 (GTP dependent ribosome recycling factor mitochondrial GFM2)
- GOT2 (glutamic-oxaloacetic transaminase 2)
- GUF1 (GTP binding elongation factor GUF1)
- HADH (hydroxyacyl-CoA dehydrogenase)
- HADHA (hydroxyacyl-CoA dehydrogenase trifunctional multienzyme complex subunit alpha)
- HADHB (hydroxyacyl-CoA dehydrogenase trifunctional multienzyme complex subunit beta)
- HBS1L (HBS1 like translational GTPase)
- HIBADH (3-hydroxyisobutyrate dehydrogenase)
- HIBCH (3-hydroxyisobutyryl-CoA hydrolase)
- HLCS (holocarboxylase synthetase)
- HSDL2 (hydroxysteroid dehydrogenase like 2)
- IARS2 (isoleucyl-tRNA synthetase 2, mitochondrial)
- IVD (isovaleryl-CoA dehydrogenase)
- LIAS (lipoic acid synthetase)
- LRPPRC (leucine rich pentatricopeptide repeat containing)
- MCCC1 (methylcrotonyl-CoA carboxylase subunit 1)
- MCCC2 (methylcrotonyl-CoA carboxylase subunit 2)
- MDH1 (malate dehydrogenase 1)
- METTL15 (methyltransferase 15, mitochondrial 12S rRNA N4-cytidine)
- MMAB (metabolism of cobalamin associated B)
- MMUT (methylmalonyl-CoA mutase)
- MRPL19 (mitochondrial ribosomal protein L19)
- MRPS27 (mitochondrial ribosomal protein S27)
- MRPS30 (mitochondrial ribosomal protein S30)
- MRS2 (magnesium transporter MRS2)
- MTREX (Mtr4 exosome RNA helicase)
- NADK2 (NAD kinase 2, mitochondrial)
- NARS2 (asparaginyl-tRNA synthetase 2, mitochondrial)
- NDUFB5 (NADH:ubiquinone oxidoreductase subunit B5)
- NDUFS1 (NADH:ubiquinone oxidoreductase core subunit S1)
- NDUFS2 (NADH:ubiquinone oxidoreductase core subunit S2)
- NIT2 (nitrilase family member 2)
- NT5DC1 (5'-nucleotidase domain containing 1)
- NTPCR (nucleoside-triphosphatase, cancer-related)
- NUBPL (NUBP iron-sulfur cluster assembly factor, mitochondrial)
- OSGEPL1 (O-sialoglycoprotein endopeptidase like 1)
- PANK1 (pantothenate kinase 1)
- PCCA (propionyl-CoA carboxylase subunit alpha)
- PCCB (propionyl-CoA carboxylase subunit beta)
- PDHA1 (pyruvate dehydrogenase E1 subunit alpha 1)
- PDHB (pyruvate dehydrogenase E1 subunit beta)
- PDHX (pyruvate dehydrogenase complex component X)
- PDSS2 (decaprenyl diphosphate synthase subunit 2)
- PEBP1 (phosphatidylethanolamine binding protein 1)
- PEX13 (peroxisomal biogenesis factor 13)
- PEX19 (peroxisomal biogenesis factor 19)
- PHYH (phytanoyl-CoA 2-hydroxylase)
- PIGN (phosphatidylinositol glycan anchor biosynthesis class N)
- PMPCB (peptidase, mitochondrial processing subunit beta)
- PPA2 (inorganic pyrophosphatase 2)
- PRDX3 (peroxiredoxin 3)
- PTCD2 (pentatricopeptide repeat domain 2)
- PTCD3 (pentatricopeptide repeat domain 3)
- PTGR2 (prostaglandin reductase 2)
- RIDA (reactive intermediate imine deaminase A)
- RMDN1 (regulator of microtubule dynamics 1)
- SCP2 (sterol carrier protein 2)
- SDHA (succinate dehydrogenase complex flavoprotein subunit A)
- SDHC (succinate dehydrogenase complex subunit C)
- SIRT5 (sirtuin 5)
- SLC30A9 (solute carrier family 30 member 9)
- SUCLA2 (succinate-CoA ligase ADP-forming subunit beta)
- SUCLG1 (succinate-CoA ligase GDP/ADP-forming subunit alpha)
- TARS2 (threonyl-tRNA synthetase 2, mitochondrial)
- TCAIM (T cell activation inhibitor, mitochondrial)
- TMEM135 (transmembrane protein 135)
- TMEM245 (transmembrane protein 245)
- UFL1 (UFM1 specific ligase 1)
- UQCRC2 (ubiquinol-cytochrome c reductase core protein 2)

Gene set: Classic maple syrup urine disease ORPHA:268145
